# Schwartz Jampel syndrome type 1

Organism: Homo sapiens
Source: Enrichr library Rare Diseases AutoRIF ARCHS4 Predictions
Set type: genes associated with a disease
Resource: https://amp.pharm.mssm.edu/geneshot/

Genes (200):
CD81, MAP4, WDR1, SERPINH1, RAB11FIP5, ANKRD52, FBLN2, SASH1, GPC1, LAMC1, SH3PXD2B, FLNA, PARVA, EVC, ADAMTS2, KANK2, LAMP1, CHST3, ARHGAP35, FRMD6, FKBP10, MMP2, TPM4, CD248, VASN,
ATP2B4, CHPF, POFUT2, PCOLCE, CCN2, APP, MFGE8, RAD23B, PTK7, ADGRA2, CDC50A, MGAT4B, CLMP, ACTN1, RRBP1, HTRA1, GALNT2, ATRN, EIF4G1, MRC2, ACTN4, JCAD, GAS6, YAP1, SCARF2,
PDGFRB, ITGB1, COL16A1, CNOT12, CD151, EMILIN1, TBC1D9B, INF2, FNDC3B, COL6A3, TNS3, CDC42EP1, COL12A1, MYL9, PTPRK, INPPL1, COPZ2, NDST1, TSPAN9, KIF1C, SURF4, CYTH3, EHD2, NUCB1, TAGLN,
EPAS1, ARHGEF17, COL5A2, CRIM1, FSTL1, LAMB1, TMEM184B, DAG1, ITGAV, CAPNS1, NOMO2, P4HB, CLIC4, IGFBP4, OSMR, SELENON, NOMO1, NID1, HDLBP, LMNA, COL6A2, MOGS, COL1A2, MYO1B, LOXL1,
HEG1, SEC61A1, TRIO, PLXNA1, PTTG1IP, EPB41L2, TRAM2, FN1, TMEM63B, EFEMP2, PXDC1, SNX33, LAMB2, SPARC, PVR, LZTS2, GNG12, MMP14, PLOD3, MXRA7, LOX, CALR, BCAR1, CTNNA1, SLC4A2,
CRTAP, SHC1, LASP1, COL6A1, ECE1, ADAM9, COL4A2, BMP1, CALU, KIRREL1, CDH11, ITGB5, LTBP2, PXDN, CKAP4, ERF, ANGPTL2, GPR107, AKT1, MXRA8, NIBAN2, TTYH3, MYH9, CHPF2, LOXL2,
DOCK1, CAVIN1, APLP2, FBN1, CD276, TEAD1, SDF4, TMEM214, CAPN2, COL1A1, TIMP2, RCN3, COL18A1, LAMA4, MPRIP, CDC42BPB, SH3PXD2A, EXT1, IL6ST, LRP1, CALD1, MARVELD1, KDELR2, SYDE1, MYOF,
ANO6, PLOD1, CTNND1, NOTCH2, SH3BP4, SORBS3, PLXNB2, TAOK2, MYO1C, SLC39A7, SLC12A4, SUPT6H, TM9SF4, ZC3H7B, ABL1, LTBP1, ZDHHC5, NFE2L1, CCDC80, NAGLU, COL5A1, GANAB, DDR2, EXT2, FKBP9
